Organism: Drosophila melanogaster
Source: Gene Ontology annotations
Aspect: molecular function
Evidence codes: ISS sequence or structural similarity

Genes annotated directly (1):
- sfl (sulfateless): enables, ISS

GO term: heparan sulfate N-deacetylase activity
Catalysis of the reaction: H2O + [heparan sulfate]-N-acetyl-alpha-D-glucosamine = acetate + H+ + [heparan sulfate]-alpha-D-glucosamine.
Identifier: GO:0102140
Parent terms: is a deacetylase activity; is a carboxylic ester hydrolase activity
